Organism: Mus musculus
Source: Enrichr library miRTarBase 2017
Set type: experimentally supported targets of a microRNA
Resource: http://mirtarbase.mbc.nctu.edu.tw/

Genes (25):
- Lbh (limb-bud and heart)
- S1pr5 (sphingosine-1-phosphate receptor 5)
- Rasgrp3 (RAS, guanyl releasing protein 3)
- Ggps1 (geranylgeranyl diphosphate synthase 1)
- Rbm39 (RNA binding motif protein 39)
- Gab1 (growth factor receptor bound protein 2-associated protein 1)
- Kcnk3 (potassium channel, subfamily K, member 3)
- Rnf139 (ring finger protein 139)
- Tubal3 (tubulin, alpha-like 3)
- Nif3l1 (Ngg1 interacting factor 3-like 1 (S. pombe))
- Rps6kb1 (ribosomal protein S6 kinase B1)
- Zbtb41 (zinc finger and BTB domain containing 41)
- Tsn (translin)
- Pnoc (prepronociceptin)
- Abcc9 (ATP-binding cassette, sub-family C member 9)
- Rad52 (RAD52 homolog, DNA repair protein)
- Spc24 (SPC24, NDC80 kinetochore complex component, homolog (S. cerevisiae))
- Tbl1xr1 (Tbl1x/y related 1)
- Medag (mesenteric estrogen dependent adipogenesis)
- Tes (testin LIM domain protein)
- Adarb2 (adenosine deaminase, RNA-specific, B2)
- Ccdc148 (coiled-coil domain containing 148)
- Rab11fip1 (RAB11 family interacting protein 1 (class I))
- Phactr2 (phosphatase and actin regulator 2)
- Zscan12 (zinc finger and SCAN domain containing 12)

Gene set: mmu-miR-883b-3p
